23S rRNA (adenine(1618)-N(6))-methyltransferase activity
Schizosaccharomyces pombe, Gene Ontology annotations

Catalysis of the reaction: S-adenosyl-L-methionine + adenine(1618) in 23S rRNA = S-adenosyl-L-homocysteine + rRNA containing N(6)-methyladenine(1618) in 23S rRNA.

Identifier: GO:0052907
Parent terms: is a rRNA (adenine-N6-)-methyltransferase activity
Aspect: molecular function
Evidence codes: ISO sequence orthology

Genes annotated directly (1):
- mtl16 (methyltransferase Mtl16): enables, ISO
